Organism: Homo sapiens
Source: miEAA, miRPathDB GO Cellular component mature

microRNAs (1):
- hsa-miR-133b

microRNA set: cilium
